# positive regulation of cartilage development

Organism: Sus scrofa
Source: Gene Ontology annotations
Aspect: biological process
Evidence codes: IEA electronic annotation; ISS sequence or structural similarity

Any process that increases the rate, frequency, or extent of cartilage development, the process whose specific outcome is the progression of the cartilage over time, from its formation to the mature structure. Cartilage is a connective tissue dominated by extracellular matrix containing collagen type II and large amounts of proteoglycan, particularly chondroitin sulfate.

Genes annotated directly (1):
- SOX9 (SRY-box transcription factor 9): involved in, IEA; ISS

Genes annotated directly: involved in, IEA (6):
- BMP10 (bone morphogenetic protein 10)
- GDF2 (growth differentiation factor 2)
- MDK (midkine)
- SOX5 (SRY-box transcription factor 5)
- SOX6 (SRY-box transcription factor 6)
- ZBTB16 (zinc finger and BTB domain containing 16)

Further genes annotated to more specific terms (6):
- GDF5 (growth differentiation factor 5)
- GDF6 (growth differentiation factor 6)
- PKDCC (protein kinase domain containing, cytoplasmic)
- SMAD7 (SMAD family member 7)
- LOXL2 (lysyl oxidase like 2)
- ZNF219 (zinc finger protein 219)

Identifier: GO:0061036
Parent terms: is a positive regulation of developmental process; is a positive regulation of multicellular organismal process; is a regulation of cartilage development
Regulates: positively regulates cartilage development
Child terms with annotated genes: positive regulation of chondrocyte differentiation (10)
